# LINC02615

Organism: Homo sapiens
Source: Enrichr library lncHUB lncRNA Co-Expression
Set type: genes whose expression correlates most with the named gene across public RNA-seq samples
Resource: https://amp.pharm.mssm.edu/lnchub/

Genes (100):
ACADVL ACCS AGAP4 AGAP5 AGAP6 ANKS3 BIVM C2orf92 CCDC191 CCDC198 CCDC57 CCNL2 CDK10 CDK5RAP3 CENATAC CFAP70 CHKB CHKB-CPT1B CLK1 CLK4 CPT1B DALRD3 DMTF1 DOC2A DPY19L2
DRC4 DRICH1 DYNC2LI1 EME2 ENKD1 EPS8L2 FAM193B FBXL9P GNRH1 GOLGA6L4 GSAP HCFC1R1 HEMK1 HNF1B INO80E JADE1 KANSL1L LPIN3 LRRC75B LUC7L LYG1 MAN2C1 MSANTD2 MSH5-SAPCD1 MTERF2
NEIL1 NHERF4 NIT2 NOL3 NPHP3 NPIPB11 NPIPB12 NPIPB13 NPIPB3 NPIPB4 NPIPB6 NPIPB7 PAN2 PCED1A PCSK4 PGGHG PILRB PJVK PLEKHH2 POLI RBPMS RGL4 RNF207 RNPC3 RSRP1
SAPCD1 SH2B1 SLC2A11 SPG7 SPMIP1 TBC1D3 TBC1D3B TBC1D3C TBC1D3D TBC1D3E TBC1D3F TBC1D3G TBC1D3H TBC1D3I TBC1D3K TBC1D3L TRIM52 TTLL3 WDR27 ZMAT1 ZNF19 ZNF23 ZNF320 ZNF337 ZNF83
